Gene list: thyroid gland
Species: Homo sapiens
Database: Harmonizome dataset TISSUES Curated Tissue Protein Expression Evidence Scores
Description: A two-lobed endocrine gland found in all vertebrates, located in front of and on either side of the trachea in humans, and producing various hormones, such as triiodothyronine and calcitonin. (BRENDA Tissue and Enzyme Source Ontology, BTO_0001379)
Set type: tissue
Association: protein-tissue associations by integrating evidence from manual literature curation
Measurement: association by literature curation

Genes (172):
TMEM43, SNX11, BPIFA2, PARP10, MYH14, SNX15, DUOX1, NAA40, RPS6KA1, CALCA, SCGB1D1, MRAP, PRKRIP1, TRIM24, SIGMAR1, PRMT5, MICAL2, ADRB2, PRH1, KLHL27, DUS3L, ZNF385A, HSD17B12, SLC5A5, GPR82,
LHCGR, NAA10, KAT7, ZNF525, SLC39A1, MTHFD2, MUC1, TRIM34, SYS1, APH1A, TPO, SAA1, SNRPN, OXGR1, CST2, DUOXA1, ZNF692, SCN9A, PYROXD2, ACOT11, COMMD5, PRH2, CCDC6, HTN3, AKAP13,
MYOF, AMY1B, TRIM33, MUM1, PPP1R8, RNF213, CTSC, NUDT14, S100A13, ATG13, LMOD1, NCOA4, TMEM234, UBE2Z, FDCSP, RUSF1, ELMO3, SNRPB, MBOAT4, PNPO, RANBP17, ZCCHC24, GJB6, TRIM6-TRIM34, SLC6A6,
ST6GALNAC6, PELI3, ELP3, GOLGA5, ARRB2, DEPTOR, SYNE3, AMY1C, FLNB, ADCY6, FOSB, VPS29, MTHFSD, ZNF407, TG, LARP1B, KLHL12, RNF14, PKIG, DHDDS, CACNA2D2, GFRA4, SPACA9, KIDINS220, XRCC5,
PKMYT1, TMX2, FZR1, SLC25A16, GHDC, KDM8, PAM, SAA2, MYADM, ZNF619, XPO6, MARK4, BMP2K, DUOXA2, ABCA3, TMT1A, CST4, AMY1A, CDK13, SASH1, SLC26A4, PRUNE1, NOSTRIN, SLC35B2, SCGB2A1,
TKFC, NELFCD, RREB1, PRXL2B, RET, STATH, ZMAT4, ARPC4, CC2D2A, RETSAT, MS4A7, ARHGEF12, DUOX2, CALCOCO1, KCNJ16, SLC25A10, STOML1, TSHR, ITPKC, GDPD5, IYD, DTX2, TCIM, SYDE2, AKAP5,
NKX2-1, GFRA1, HHIPL2, PCM1, ASCL1, PDE8B, CASR, LACRT, TRIM56, KIF9, RNF20, ZNF665, CAPS, EDEM2, NAA15, C16orf89, EIF4E2, PYCR3, ADPRS, CACNA1H, ZNF750, ZGPAT
